Disease: viral pneumonia
Species: Mus musculus
Database: Alliance of Genome Resources disease annotations
Description: A pneumonia described as an inflammatory illness of the lung commonly caused by viruses such as influenza virus, parainfluenza, adenovirus, rhinovirus, herpes simplex virus, respiratory syncytial virus, hantavirus, and cytomegalovirus.
Identifier: DOID:10533
Synonyms: viral pneumonias
Parent terms: is a pneumonia; is a viral infectious disease
Evidence codes: IEA electronic annotation

Associated genes (5):
- Ccl4 (C-C motif chemokine ligand 4): marker via orthology, IEA based on CCL4 (Hsa)
- Cxcl1 (C-X-C motif chemokine ligand 1): marker via orthology, IEA based on Cxcl1 (Rno)
- Cxcl2 (C-X-C motif chemokine ligand 2): marker via orthology, IEA based on Cxcl2 (Rno)
- Ccl11 (C-C motif chemokine ligand 11): marker via orthology, IEA based on CCL11 (Hsa)
- Tlr9 (toll-like receptor 9): implicated via orthology, IEA based on TLR9 (Hsa)
